# sn-Glycerol 3-phosphate

Organism: Homo sapiens
Source: DSigDB
Evidence: text mining of abstracts

Genes named with it (22):
- ATP8A2 (ATPase phospholipid transporting 8A2): PMID 22427807, 24365596, 23939247, 22227530, 23121660, 20399195
- HAVCR1 (hepatitis A virus cellular receptor 1): PMID 23322418, 20097871, 20097871, 20951028, 22813930, 21214173
- DDR2 (discoidin domain receptor tyrosine kinase 2): PMID 20576599, 20399195, 22738017, 22484128, 22802628, 23013274
- WDTC1 (WD and tetratricopeptide repeats 1): PMID 23620597, 23939247, 23121660, 23930021, 21813651, 23426361
- FKBPL (FKBP prolyl isomerase like): PMID 21441932, 23602565, 23733601, 22067992, 23440336, 22749315
- GCK (glucokinase): PMID 22353596, 22592131, 22651561, 23746566, 21164562, 20939533
- TNF (tumor necrosis factor): PMID 23746584, 21450790, 23258548, 25020519, 24146112
- GDPD5 (glycerophosphodiester phosphodiesterase domain containing 5): PMID 21943603, 23329048, 23329048, 22279038, 22279038
- INS (insulin): PMID 22108437, 22592131, 23219531, 20444946, 24607305, 21531028
- SLC7A1 (solute carrier family 7 member 1): PMID 20435817, 24114876, 21984707, 20133652, 23029590
- GINS1 (GINS complex subunit 1): PMID 23219531, 22563885, 23500383, 22738017, 24871657, 23746584
- GP6 (glycoprotein VI platelet): PMID 23942261, 21285405, 21285405, 21533082, 20847127
- NDUFA5 (NADH:ubiquinone oxidoreductase subunit A5): PMID 24587137, 24088397, 23017600, 22358185, 22227530, 19937554
- ACACA (acetyl-CoA carboxylase alpha): PMID 24122546, 23258548, 23994635, 23994635, 24146112
- COASY (Coenzyme A synthase): PMID 23179391, 21173024, 24841490, 22267742, 24714397, 20044264
- DGAT1 (diacylglycerol O-acyltransferase 1): PMID 23568222, 23568222, 21214700, 21214700, 21802608, 22886471
- GK (glycerol kinase): PMID 23692650, 21178128, 24312351, 24039719, 22427807, 21725010
- REG3A (regenerating family member 3 alpha): PMID 22720931, 21857965, 22157014, 22157014, 19903819, 23052097
- LINC01194 (long independently transcribed non-coding RNA 1194): PMID 24645344, 21802608, 24585881, 22307628, 23095119
- GPD1 (glycerol-3-phosphate dehydrogenase 1): PMID 23143232, 21584730, 22988299, 21620992, 24472537, 21720823
- CBL (Cbl proto-oncogene): PMID 23942261, 21695015, 20719759, 21533082, 23085069, 21450790
- AURKB (aurora kinase B): PMID 23561698, 24871657, 24556090, 25020519, 23052097
